Gene set: cdc2like
Species: Homo sapiens
Database: Harmonizome dataset GeneRIF Biological Term Annotations
Set type: biological term
Association: gene-biological term associations from literature-supported statements describing functions of genes
Measurement: association by literature curation

Genes (7):
NOS3, CLK2, F3, TOP1, CLK3, CLK4, CLK1
